Organism: Homo sapiens
Source: CellMarker 2.0
Tissue: Undefined
Condition: normal

Marker genes (13):
- TBR1 (T-box brain transcription factor 1): company (PMID )
- CaMK2 alpha: company (PMID )
- FEZF2 (FEZ family zinc finger 2): company (PMID )
- CD3E (CD3 epsilon subunit of T-cell receptor complex): company (PMID )
- POU3F1 (POU class 3 homeobox 1): reported as SCIP; company (PMID )
- EMX1 (empty spiracles homeobox 1): company (PMID )
- MAP2 (microtubule associated protein 2): company (PMID )
- Neurogranin: company (PMID )
- NEUROD6 (neuronal differentiation 6): company (PMID )
- PTPRG (protein tyrosine phosphatase receptor type G): company (PMID )
- DLG4 (discs large MAGUK scaffold protein 4): reported as PSD95; company (PMID )
- GRM5 (glutamate metabotropic receptor 5): company (PMID )
- GRM1 (glutamate metabotropic receptor 1): company (PMID )

Cell type: Pyramidal cell, Undefined
Cell Ontology: CL:0000598
